# hydroxytrimethyllysine aldolase activity

Organism: Bos taurus
Source: Gene Ontology annotations
Aspect: molecular function
Evidence codes: IEA electronic annotation; ISS sequence or structural similarity

Catalysis of the reaction: (3S)-3-hydroxy-N(6),N(6),N(6)-trimethyl-L-lysine = 4-(trimethylamino)butanal + glycine.

Genes annotated directly (3):
- SHMT1 (serine hydroxymethyltransferase 1): enables, IEA; ISS
- SHMT2 (serine hydroxymethyltransferase 2): enables, IEA
- THA1 (threonine aldolase 1): enables, IEA

Identifier: GO:0120567
Synonyms: HTMLA
Parent terms: is a aldehyde-lyase activity
